Relations of Homo sapiens USP44 in MSigDB transcription factor motif sets, through Pathway Commons

USP44 has its expression controlled by AR; IRF1; SRY; STAT1; STAT2; VSX1.